Organism: Schizosaccharomyces pombe
Source: PomBase single-locus phenotype annotations

Genes whose perturbation gives this phenotype (1):
- spo9 (ER farnesyl pyrophosphate synthetase Erg20): spo9-R109Q (amino_acid_mutation, Not assayed or wild type, Enzyme assay data) PMID:17596513; spo9delta (deletion, Enzyme assay data) PMID:17596513

Phenotype: decreased farnesyltranstransferase activity
A molecular function phenotype in which the observed rate of farnesyltranstransferase activity is decreased.
Identifier: FYPO:0004778
Synonyms: reduced farnesyltranstransferase activity
Parent terms: is a decreased catalytic activity; is a abnormal farnesyltranstransferase activity
